# Cycling cell, Kidney

Organism: Homo sapiens
Source: CellMarker 2.0
Tissue: Kidney
Condition: normal

Marker genes (2):
- MKI67 (marker of proliferation Ki-67): experiment (PMID 33936064)
- TOP2A (DNA topoisomerase II alpha): experiment (PMID 33936064)

Papers: A Partial Picture of the Single-Cell Transcriptomics of Human IgA Nephropathy. Frontiers in immunology 2021 (PMID 33936064)
